Organism: Drosophila melanogaster
Source: FlyEnrichr library GO Biological Process GeneRIF Predicted zscore
Set type: genes predicted for the term from their co-expression with genes already linked to it

Genes (52):
Apc, Bap170, bin3, BRWD3, cg, cnk, cos, Dcr-1, disp, dos, east, emb, enok, ens, Ge-1, Girdin, hang, hep, hop, hyd, l(3)mbt, mei-41, Mi-2, mld, mop,
Nup153, Nup154, Nup358, Pak3, pcm, pds5, Polr2A, POSH, Prosap, Rbf, Rok, Sara, scny, scra, Sec16, sktl, SMC1, snama, Sos, Spc105R, Src42A, Su(dx), Su(z)12, Tlk, trr,
vimar, woc

Set: regulation of filopodium assembly (GO:0051489)
